Organism: Canis lupus familiaris
Source: Gene Ontology annotations
Aspect: biological process
Evidence codes: IBA biological aspect of ancestor; IEA electronic annotation; IMP mutant phenotype

Genes annotated directly (3):
- A0A8I3Q225: involved in, IBA; IEA
- CD24 (CD24 molecule): involved in, IBA; IEA
- PKHD1 (PKHD1 ciliary IPT domain containing fibrocystin/polyductin): involved in, IMP PMID:31398719

Genes annotated directly: involved in, IEA (8):
- JAK2 (Janus kinase 2)
- EFNA5 (ephrin A5)
- EPHA7 (EPH receptor A7)
- EPHB3 (EPH receptor B3)
- FUT7 (fucosyltransferase 7)
- MINK1 (misshapen like kinase 1)
- PODXL (podocalyxin like)
- ADAM8 (ADAM metallopeptidase domain 8)

Further genes annotated to more specific terms (240):
A0A8I3NB07, A0A8I3P4A1, A0A8I3P6S7, A0A8I3P6W8, A0A8I3PB96, A0A8I3PDV7, A0A8I3PTF6, A0A8I3PWS3, A0A8I3Q620, A0A8I3QCF9, A0A8I3QZI7, A0A8I3RXZ7, A0A8I3S0A6, A0A8I3S5W6, ABL1, ADA, ADAMTS18, ADGRG1, ADTRP, AIF1, AKNA, ALOX12, ALOX5, AMBRA1, ANGPTL6,
ANXA1, AP3B1, APOA1, ARG1, ASCL2, ASS1, B2M, B4GALNT2, BCL6, BMI1, BMP4, BMP7, BRD2, BTLA, CARD11, CAV1, CBL, CCL21, CCL28, CCR2, CCR7, CD27, CD274, CD276, CD28,
CD40LG, CD47, CD5, CD6, CD69, CD80, CD86, CD9, CDH1, CEBPB, CHST2, CITED2, CRTAM, CSK, CTLA4, CTNNB1, CTSG, CXCL12, DAPL1, DENND6A, DLA-DQA1, DLA-DRB1, DOCK8, DUSP10, DUSP3,
EMILIN2, EP300, EPHA4, FADD, FBXO38, FERMT3, FGA, FGB, FGG, FGL1, FGL2, FLOT1, FOXJ1, FOXO3, FOXP3, FSTL3, FUT4, FUT9, GATA3, GCNT1, GLI3, GLMN, GTPBP4, HAS2, HAVCR2,
HLA-DMA, HLA-DMB, HLA-DOA, HLA-DQB2, HMGB1, HSPD1, HSPH1, ICOS, ICOSLG, IGF2, IGFBP2, IHH, IL12A, IL12B, IL12RB1, IL15, IL18, IL1A, IL1B, IL1RN, IL2, IL21, IL23A, IL2RA, IL36B,
IL4, IL4I1, IL6, IRAK1, IRF1, JAG1, JAK1, JAK3, KLHL22, LAG3, LAX1, LCK, LEP, LGALS3, LGALS9, LOC106559612, LOC119868972, LOC119875990, LOC484314, LOC485809, LOC607055, LOC609523, LOXL3, MAD2L2, MAGI1,
MALT1, MAPK7, MDGA1, MIA3, MMRN1, MYADM, NCK1, NCK2, NEXMIF, NF2, NFAT5, NFKBIZ, NKAP, NOTCH1, NR4A3, PAG1, PCK1, PDCD1LG2, PDPN, PIEZO1, PKP1, PKP3, PLA2G2D, PLA2G2F, PLA2G5,
PLPP3, PRKAA1, PRKAR1A, PRKCD, PRKCZ, PRNP, PTPN22, PTPN23, PTPRC, PTPRU, PYCARD, RAG1, RARA, RASAL3, RASGRP1, RC3H1, RC3H2, RELA, RGCC, RHOH, SART1, SDC4, SELE, SH2B3, SIRPA,
SKAP1, SLAMF1, SMAD7, SOCS5, SOX12, SOX4, SPI1, ST3GAL4, STAT5A, SYK, TBX21, TFRC, TGFB1, TGFBR2, TIGIT, TIPE2, TMEM131L, TMX1, TNF, TNFRSF13C, TNFRSF14, TNFRSF21, TNFSF14, TNFSF4, TRPV4,
VAV1, VPS33B, VSIG4, VSIR, VTCN1, WNK1, WNT1, XBP1, YWHAG, ZAP70, ZBTB16, ZBTB7B, ZMIZ1, ZP3, ZP4

GO term: regulation of cell-cell adhesion
Any process that modulates the frequency, rate or extent of attachment of a cell to another cell.
Identifier: GO:0022407
Parent terms: is a regulation of cell adhesion
Regulates: regulates cell-cell adhesion
Child terms with annotated genes: negative regulation of cell-cell adhesion (95); positive regulation of cell-cell adhesion (160); regulation of cell-cell adhesion mediated by integrin (6); regulation of homotypic cell-cell adhesion (16); regulation of heterotypic cell-cell adhesion (16); regulation of cell-cell adhesion involved in gastrulation (5); regulation of synaptic membrane adhesion (1); regulation of leukocyte cell-cell adhesion (190); regulation of homophilic cell adhesion (1); regulation of cell-cell adhesion mediated by cadherin (9)
